# gnathodiaphyseal dysplasia

Organism: Rattus norvegicus
Source: Alliance of Genome Resources disease annotations
Evidence codes: IEA electronic annotation

An osteochondrodysplasia characterized by cementoosseous lesions of the jawbones, bone fragility, bowing/cortical thickening of tubular bones, and diaphyseal sclerosis of long bones that has material basis in heterozygous mutation in the ANO5 gene on chromosome 11p14.3.

Associated genes (1):
- Ano5 (anoctamin 5): implicated via orthology, IEA based on ANO5 (Hsa), Ano5 (Mmu)

Identifier: DOID:0111533
Synonyms: GDD; gnathodiaphyseal sclerosis; Levin syndrome 2; osteogenesis imperfecta, Levin type; osteogenesis imperfecta with unusual skeletal lesions
Parent terms: is a autosomal dominant disease; is a osteogenesis imperfecta; is a Jaw Abnormalities
